# myeloid leukocyte mediated immunity

Organism: Homo sapiens
Source: Harmonizome dataset GO Biological Process Annotations 2025
Set type: biological process
Association: gene-biological process associations from curated gene annotations
Measurement: association by literature curation

Any process involved in the carrying out of an immune response by a myeloid leukocyte. (Gene Ontology, GO_0002444)

Genes (10):
- ACE (angiotensin I converting enzyme)
- ADAM17 (ADAM metallopeptidase domain 17)
- CARD9 (caspase recruitment domain family member 9)
- FCAR (Fc alpha receptor)
- IL6 (interleukin 6)
- IL6R (interleukin 6 receptor)
- IRAK4 (interleukin 1 receptor associated kinase 4)
- KMT2E (lysine methyltransferase 2E (inactive))
- PLA2G1B (phospholipase A2 group IB)
- SERPINB9 (serpin family B member 9)

Link: http://amigo.geneontology.org/amigo/term/GO:0002444
